Compound: ANDROSTENEDIONE
Species: Homo sapiens
Database: DGIdb

Targets (10):
- AR (androgen receptor): DTC
- BAX (BCL2 associated X, apoptosis regulator): NCI
- CYP19A1 (cytochrome P450 family 19 subfamily A member 1): NCI
- CYP2C19 (cytochrome P450 family 2 subfamily C member 19): PharmGKB
- HNF4A (hepatocyte nuclear factor 4 alpha): NCI
- HSD17B10 (hydroxysteroid 17-beta dehydrogenase 10): DTC
- KLK3 (kallikrein related peptidase 3): NCI
- NPPC (natriuretic peptide C): NCI
- NR3C1 (nuclear receptor subfamily 3 group C member 1): DTC, NCI
- RORC (RAR related orphan receptor C): DTC
